Gene list: TG(22:0/20:4(5Z,8Z,11Z,14Z)/18:3(9Z,12Z,15Z))
Species: Homo sapiens
Database: Harmonizome dataset HMDB Metabolites of Enzymes
Link: http://www.hmdb.ca/metabolites/HMDB46749
Set type: metabolite
Association: protein-metabolite associations by manual literature curation
Measurement: association by literature curation

Genes (34):
- DGAT1 (diacylglycerol O-acyltransferase 1)
- PLB1 (phospholipase B1)
- LIPF (lipase F, gastric type)
- MOGAT2 (monoacylglycerol O-acyltransferase 2)
- DGAT2 (diacylglycerol O-acyltransferase 2)
- LIPG (lipase G, endothelial type)
- APOB (apolipoprotein B)
- PNPLA4 (patatin like domain 4, phospholipase and triacylglycerol lipase)
- CES1 (carboxylesterase 1)
- PNPLA3 (patatin like domain 3, 1-acylglycerol-3-phosphate O-acyltransferase)
- MOGAT3 (monoacylglycerol O-acyltransferase 3)
- CPT1B (carnitine palmitoyltransferase 1B)
- APOC3 (apolipoprotein C3)
- LPL (lipoprotein lipase)
- MGLL (monoglyceride lipase)
- PNLIPRP2 (pancreatic lipase related protein 2 (gene/pseudogene))
- CETP (cholesteryl ester transfer protein)
- CPT2 (carnitine palmitoyltransferase 2)
- P4HB (prolyl 4-hydroxylase subunit beta)
- PNLIP (pancreatic lipase)
- APOE (apolipoprotein E)
- APOA5 (apolipoprotein A5)
- APOA4 (apolipoprotein A4)
- MOGAT1 (monoacylglycerol O-acyltransferase 1)
- CPT1A (carnitine palmitoyltransferase 1A)
- MTTP (microsomal triglyceride transfer protein)
- SLC27A1 (solute carrier family 27 member 1)
- APOA1 (apolipoprotein A1)
- LIPC (lipase C, hepatic type)
- PNLIPRP1 (pancreatic lipase related protein 1)
- CD36 (CD36 molecule (CD36 blood group))
- LIPA (lipase A, lysosomal acid type)
- CEL (carboxyl ester lipase)
- LIPE (lipase E, hormone sensitive type)
